Organism: Homo sapiens
Source: Gene Ontology annotations
Aspect: biological process
Evidence codes: IMP mutant phenotype

Genes annotated directly (1):
- DDRGK1 (DDRGK domain containing 1): involved in, IMP PMID:23675531

GO term: positive regulation of I-kappaB phosphorylation
Any process that activates or increases the frequency, rate or extent of I-kappaB phosphorylation.
Identifier: GO:1903721
Synonyms: positive regulation of IkappaB phosphorylation; positive regulation of IKB phosphorylation; positive regulation of inhibitor of kappaB phosphorylation; positive regulation of inhibitor of NF-kappaB phosphorylation; up regulation of I-kappaB phosphorylation; up regulation of IkappaB phosphorylation
Parent terms: is a positive regulation of protein phosphorylation; is a regulation of I-kappaB phosphorylation
Regulates: positively regulates I-kappaB phosphorylation
